Set: PMC2787730__F11
Species: Homo sapiens
Database: Harmonizome dataset PFOCR Pathway Figure Associations 2023
Description: TNF- A-inducible genes that were specifically downregulated after DC treatment but not by C95 curcumin: the apoptosis pathway (Pathway Figure Optical Character Recognition, )
Study: PMC2787730
Link: https://pfocr.wikipathways.org/figures/PMC2787730__F11.html
Set type: pathway

Genes (16):
ATM, BAD, BAX, BID, CASP10, CASP12, CASP3, CASP7, CASP8, ENDOG, FADD, FAS, MYD88, NGF, TRADD, TRAF2
